Disease: Seckel syndrome 5
Species: Homo sapiens
Database: Alliance of Genome Resources disease annotations
Description: A Seckel syndrome that has material basis in homozygous or compound heterozygous mutation in the CEP152 gene on chromosome 15q21.
Identifier: DOID:0070012
Synonyms: SCKL5
Parent terms: is a Seckel syndrome
Evidence codes: IAGP association of genotype and phenotype

Associated genes (1):
- CEP152 (centrosomal protein 152): implicated, IAGP
